Organism: Homo sapiens
Source: ChEA3, ARCHS4 co-expression library
Content: the 300 genes whose expression follows the factor's most closely across public RNA-seq samples

Co-expressed genes (300):
POU5F1P5 NRN1L FAT1P1 STX3 BRD8 CDK5RAP1 ZBTB48 BMS1P7 NOL8 EBP POMGNT2 CDC42BPB RPL26P9 STPG1 CDKL3 CCNB1IP1P2 EIF2B3 RAD23B NFE2L1 GNB1 GANAB CAMKMT EEF1A1P14 DDX41 HDGF
PLEKHM1 APP NACC1 DAB2IP HDLBP U2AF2 EIF4G1 ARF3 PRRC2A RPS23P10 RPL3P2 ZNF664 EEF1A1P9 ATN1 FAM168B YWHAG LAX1 ATP1A1 ANKRD52 IPO7 PSME1 MGAT4B CNOT12 ARHGDIB DVL1
BAG6 MPRIP MARCKSL1P2 ARHGAP35 LRRC59 TAOK2 PRRC2B ACTN4 KIF1C MYO1C CLSTN1 INPPL1 KDM5C MINK1 SREBF2 ZNF215 NDUFV2P1 BLTP2 BCAR1 WDR55 CHMP4B PRPF19 SCRIB EEF1A1P22 ZC3H7B
TRAF7 ATP2A2 CTNNA1 NIBAN2 ZNF439 INF2 PTPRF CENPB PKM TCF23 IL12RB1 KIAA1755 NDE1P2 GTF3C1 INTS1 DYNLL2 ZNF430 AKT1 HNRNPUL1 PLXNB2 NDST1 GMFG SLC39A7 KPNB1 B2M
EEF1A1P8 CARM1 LMNB2 BCO2 EEF1A1P13 ABL1 CEP170B ADNP2 HNRNPL SPTAN1 AP2B1 METTL17 NLRP12 GPR107 BCL2L2 PLCB3 ZNF512B DNAJC5 NPM1P34 PRKCSH SCAF1 DAG1 HMGN2P34 AP3D1 FBXL19
RPL7P6 EEF2 CLUH NELFB LSM14B LRP5 TBC1D9B CAPNS1 TRIO CRLF3 SKI RPL29P32 EEF1A1P19 MAP4 LAMP1 NCOR2 NOP9 TYW5 RPS3AP5 RPL3P7 SEC61A1 CD151 INCENP TSPAN9 ATXN7L3
MTSS2 LHFPL5 PIP5K1C TARS2 GCN1 SUPT6H IMPA2 DCUN1D1 CALM3 RPL21P28 SLFN12L DYNC1H1 EEF1A1P11 NHSL3 RRBP1 P4HB TPM4 PLXNA1 EIF5A2P1 MEGF8 SNX19P2 SZRD1 SBF1 CDK16 YBX1
FAM124A GLYR1 DEPDC4 SMG5 PTPA ARHGAP15 NOMO2 USP5 PLCG1 KLC2 LZTS2 DVL3 PTPN11 MLEC SNX12 CHRM5 HNRNPA1L3 MLLT1 CTNND1 LSM12 ERF AP1S1 GIPC1 TRIM28 TAF15
RPL3P6 HUWE1 ZNF713 SCRN1 ARHGEF11 CYP20A1 NPM1P6 CLTC TMEM63B SLC16A14P1 IL2RG PTMS MORN3 HNRNPUL2 SLC25A41 ZNF558 ACTN1 ZNF716 YKT6 UPF1 SLC4A2 IRAK1 RAI1 XKR5 BSCL2
NACA3P CHD4 RPS3AP47 TRIM73 PPP3R1 NEURL4 VARS1 MAZ EIF3B CANX TOMM20 FAM30B NCKAP1 GNA11 BCL9L ZNF891 RHOH NPM1P39 FSCN1 OR7D2 HIRA SERPINH1 FLNA FRG1HP HNRNPUL2-BSCL2
SLC26A8 NUCB1 ZNF969P MTND6P24 AKT1S1 LARP1 SLC30A2 CALR MYH9 PCDHGA8 CABP4 APLP2 RHBG TRBC2 RAC1 DNAJC17 KIFC1 SND1 TEAD1 DDX5 MOGS ITPR3 ANAPC15 TMEM105 UBE2E1
SEPTIN8 ING3 COG3 FKBP10 CARD8 SELENON DNAJB2 STRN4 RAB1B SLC25A45 LAMC1 LAMA5 SPTBN1 PTPRCAP MTFMT SNX33 NLGN2 ADCY6 GTF2I DDB1 NHERF2 CCDC57 FLNB RPL23AP53 PRR12

Transcription factor: ZNF18 (zinc finger protein 18)
